Organism: Homo sapiens
Source: Harmonizome dataset GO Biological Process Annotations 2015
Set type: biological process

Genes (83):
SLC17A3, SLC25A13, SLC38A7, SLC1A3, SLC22A16, SLC38A6, SLC16A5, SLC7A14, SLC38A5, CD36, CPT1A, SLC16A3, SLC7A4, SLC25A20, SLC6A14, PRKAG2, SLC7A6, SLC6A8, SLC7A7, SLC6A9, SLC38A8, SLC27A5, EMB, SLC17A6, SLC38A2,
SLC16A12, SLC25A26, SLC25A15, SLC7A5, SLC38A3, SLC7A13, SLC7A9, SLC25A22, SLC1A7, SLC43A2, MPC2, SLC7A3, SLC25A12, SLC15A4, SLC38A10, CPT2, SLC22A12, SLC13A5, SLC36A4, SLC22A5, SLC1A1, SLC7A2, SLC66A1, PRKAA2, SLC36A1,
SLC36A2, SLC43A1, SLC38A4, SLC16A1, SLC7A10, ACACB, SLC1A5, SLC17A8, CPT1B, MPC1, SLC32A1, SLC38A9, SLC22A4, SLC38A11, SLC36A3, ACACA, SLC6A6, SLC6A18, SLC7A11, SLC6A15, PEX3, SLC1A6, SLC3A1, SLC1A2, SLC7A8,
SLC16A7, SLC1A4, SLC6A20, SLC16A8, SLC7A1, PRKAB2, SLC38A1, SLC17A7

Set: organic acid transmembrane transport
Link: http://amigo.geneontology.org/amigo/term/GO:1903825
